Organism: Homo sapiens
Source: miEAA, miRPathDB GO Biological process mature

microRNAs (8):
hsa-miR-148a-3p, hsa-miR-150-3p, hsa-miR-153-3p, hsa-miR-199a-5p, hsa-miR-200a-3p, hsa-miR-203a-3p, hsa-miR-34a-3p, hsa-miR-422a

microRNA set: hair follicle morphogenesis
